decreased brain size
Mus musculus (genes given as human orthologs), Harmonizome dataset MPO Gene-Phenotype Associations

Link: http://www.informatics.jax.org/searches/Phat.cgi?id=MP:0000774
Set type: phenotype
Association: gene-phenotype associations from phenotyping studies of knockout mice
Measurement: association by various assays depending on phenotype

Genes (167):
AHI1, AIFM1, AKAP13, AKT3, APP, ARHGAP33, ARID1A, ARL4D, ARNT, ARX, ASPM, ASS1, ATF2, ATR, ATXN1, ATXN7, AXIN1, B4GALT2, BCKDK, BDNF, BHLHE22, CACNA2D2, CAV1, CCDC88A, CCNF,
CDK5RAP2, CERS1, CIT, CLCN3, CNBP, CPAP, CRIPTO, CSNK2A1, CTNNB1, CTSF, CYCS, DEDD, DHCR7, DISC1, DKK1, DRD1, DUSP3, DYNC2LI1, DYRK1A, EGFR, EIF4E2, EIF4H, EN1, ERF, ESR2,
FBXO45, FGFR2, FOXG1, FOXP2, FRS2, GCM2, GHR, GNB1, GNPAT, HAP1, HDAC2, HESX1, HHEX, HSD17B2, HSD17B7, HSPA5, HTRA2, HTT, ID4, IGF2BP1, ITPR1, ITSN1, KAT6B, KIDINS220, KIF14,
KIF1B, KIF20B, KIF5C, LAMA2, LAMC1, LHX2, LIAS, LMNB1, LMNB2, LMTK1, LMX1A, LRP6, MAGOH, MAPK8IP3, MARCKS, MARCKSL1, MBD1, MBOAT7, MCOLN1, MCPH1, MECP2, MTOR, NCAM1, NDE1, NIPBL,
NLGN3, NPC1, NR2E1, NRDC, OTC, OTP, OTX1, OTX2, PAK1IP1, PATZ1, PDPK1, PEX2, PFDN5, PHGDH, PIGN, PIKFYVE, PLPPR4, PPARD, PPP1R9B, PPT1, PPT2, PRKAB1, PTHLH, PTPN6, PTPN9,
PTPRS, RAX, RB1, RERE, SCN1A, SEMA3A, SETD2, SFRP1, SHH, SIRT1, SIX3, SLC2A1, SMPD1, SOX11, SPTB, SSBP3, STEEP1, SYN2, SYNGAP1, TBR1, TCF7L1, TERT, TG, TKT, TMEM67,
TOP2B, TP53, TRIM71, TUBB2B, TULP3, UBE3A, UBE3B, USP14, VAMP7, VCL, WASF1, XPNPEP1, ZDHHC13, ZDHHC17, ZIC2, ZNF24, ZNF423
